Gene set: aortic valve development
Species: Homo sapiens
Database: Harmonizome dataset GO Biological Process Annotations 2023
Link: http://amigo.geneontology.org/amigo/term/GO_0003176
Set type: biological process
Association: gene-biological process associations from curated gene annotations
Measurement: association by literature curation

Genes (41):
ADAMTS5 AXIN2 BMP2 BMP4 BMPR2 DLL4 EFNA1 ELN EMILIN1 GATA3 GATA4 GATA5 HEY1 HEY2 HEYL JAG1 NFATC1 NKX2-5 NOS3 NOTCH1 NPPA RB1 RBPJ ROBO1 ROBO2
ROCK1 ROCK2 SLIT1 SLIT2 SMAD2 SMAD6 SNAI1 SNAI2 SOX9 TBX20 TGFB1 TGFBR2 TIE1 TNFRSF1A TNFRSF1B TWIST1
